Organism: Arabidopsis thaliana
Source: Plant Cistrome DAP-seq (O'Malley et al. 2016) (part 1 of 2)
Assay: DAP-seq on PCR-amplified, unmethylated leaf genomic DNA
Peaks: 14794
Target rule: peak summit from 1,000 bp upstream to 200 bp downstream of the gene start

Genes with a peak near their start (5218):
THO7, AT1G59910, AT5G46871, AT1G21150, SCRL21, AT1G70185, AT4G24440, AT1G53360, AT2G43375, UREG, AT5G03495, UKL2, SDN1, AT1G19210, SUT2, HRB1, AT1G10050, ATPC2, IRT1, AT3G03940, AT2G45500, GOX3, AT2G19060, AT3G18620, MEA,
nPAP, SOL1, AT3G29785, PDV2, AT4G13110, PP2-A3, ABAP1, CPC, RTL1, AT2G07362, AT1G10180, AT4G19985, ADSS, FDM1, AT4G28703, HAG2, AT4G11630, CK1, AT3G42770, AT2G24130, AT3G28960, CSLB01, AT4G23470, AT1G48220, AGP2,
NAC105, AT3G50210, AT3G11420, AT5G48200, FLS2, AT2G29150, AT2G31710, AT2G28270, AT1G32720, AT1G51320, AT5G54820, AT1G80360, AT2G27310, AT2G38550, AT4G20160, AT4G20470, AT5G10605, AT2G23890, AT3G26115, AT1G03660, AT3G59320, SQD1, AT4G01925, AT2G47890, ELF5A-3,
SKdZeta, AT2G41170, EIF4G, AT3G50900, AT5G56690, SIB2, SGT1A, AT1G64910, AT1G75920, SAUR63, AT5G54050, AT1G50020, AMY2, TOR1, AT2G15170, AT5G47290, ATB' GAMMA, AT3G27640, OASA2, AAC2, AT5G59190, AT1G67270, AT1G65870, AT5G35930, CLPP5,
AT1G33102, DUT1, AT3G54520, NAD-ME1, AT3G13440, PYL3, LACS3, PHT1;4, RUS3, AT1G23510, TT10, AT1G53635, AT2G38870, KAT3, AT5G38020, NRPB12, AT2G01560, AT4G28330, AT3G48080, EHD2, AT4G26880, NOXY2, AT3G50764, AT2G23520, GATL7,
AT5G43260, AT1G65510, AT1G48640, AT4G33830, ATSAC1B, BHLH100, MEE4, scpl29, AT5G21080, AT1G44740, AT2G19700, CAM2, AT5G56200, AT3G52060, AT4G25830, MAP65-1, AT3G48208, AT4G29780, BLH11, AT2G21840, CYP705A9, AT5G52810, AT3G23160, ZF3, AT1G35430,
AT3G15760, AT1G50180, AAT1, AT4G30650, AT1G07170, IMPA-2, WAK2, DMP2, WRKY35, TSBtype2, AT4G11393, UGT78D2, AT4G28160, UGT76C2, AIR12, RLP15, PER4, AT5G14430, AT5G03870, AT3G50390, LAP6, AT3G14710, RAE1, AT5G18420, CYP705A27,
AT1G48990, AT2G14900, AT5G41720, AT5G66390, AT5G25040, CYP86A4, AT5G24940, SYTD, AT5G23970, AT1G23520, LCR39, AT4G36660, AT3G02590, AT2G41750, AOC3, AT5G38905, AT1G57700, MLO14, NAXT1, AT5G41300, AT4G38550, TSB2, AT3G57640, AT1G74360, AT5G35200,
AT3G13770, NRPD2B, AT4G15075, NP1, CESA5, NIP6;1, scpl26, AT3G21650, AT5G49525, AT1G26410, WRKY7, AT5G14710, AT5G19290, LSH8, AT3G58610, EER4, AT1G45015, AT1G01980, AT3G26010, AT1G29730, AT5G59770, PAP1, AT3G61320, ULP1A, AT5G62620,
AT5G60010, EDS5, AT1G15540, AT4G13160, GAD4, AT1G34420, AFP3, AT1G08340, MLO6, CW9, AT1G74820, SYN4, AT3G01513, NPL41, AT3G57750, AT4G23740, DUO1, AT4G22640, AT3G18250, AT3G02315, SAUR21, FUR1, AT4G20430, AT2G44800, AT5G09876,
AT3G23690, AT3G53080, AT3G03700, DLAH, SULTR4;1, GAT1_2.1, AT2G19130, AT5G46950, HR4, AT1G55700, AT1G65483, AT5G17262, RBL4, AT4G01920, UBP4, AT5G25770, AT1G20300, AT3G43250, AT5G58530, AT4G37710, AT5G44600, AT3G59455, AT1G11740, SLP3, AT1G02610,
PUP14, AT2G28507, AT1G49390, AT2G32220, AT2G40113, AT1G55830, AT1G69450, APRR6, GS2, CYP71A20, RAP2.9, AT3G01870, AT5G57535, AT1G26200, AT5G41290, AT3G22800, AT1G28500, AT2G44600, AT5G11360, AT5G51030, AT5G62140, AT1G10850, AT5G08480, AT3G48070, UGT85A1,
SRFR1, AT2G02610, AT3G18360, AT1G17960, MRPL11, ABCG30, CSLB04, KU80, AT1G11300, MYB4R1, AT3G48420, OSB3, EMB1687, AT4G22620, AT5G39490, MYB59, AT2G39210, TT12, AT1G19880, SLK3, AT1G25570, ELF4-L1, AT2G30985, AT2G39580, AT1G09176,
AT1G66440, AT5G47740, HAP8, CERK1, AT1G08360, LHCB3, AT5G48430, AT1G74750, AT2G43740, AT3G05975, AT2G09795, SCPL15, FUT2, PDE312, AT4G01700, ROC4, AT1G79600, AT5G01732, AT1G10385, AT4G35985, AT5G41850, AT2G30550, AT5G12120, AT5G63080, CIPK22,
LCR24, AT1G53180, AT4G16500, CRLK2, AT3G46110, BASS2, AT1G32570, AT3G46480, AT1G75620, AT3G01740, AT1G09195, AT4G25670, CNGC17, AT4G08360, AT4G03230, MIM, AT2G18420, AT4G28780, PDF1.5, HB23, AT1G03106, CUC3, CHIA, AME3, AT4G19370,
JAZ12, MEB2, ARFD1A, AT1G77330, AT3G46920, AT1G30730, AT1G10350, AT1G67640, AT1G08350, AT4G32930, AT3G15120, AT3G55790, AT5G01890, AT5G04840, AT5G52975, AT1G70100, AT1G60900, iqd21, AT1G53366, AT4G25845, EML1, ASB1, AT3G60200, PSK6, AT3G04600,
AT1G14820, AT4G21240, AT2G01300, AT2G33950, CRK19, AT5G55132, AT2G18560, YSL2, AT4G40011, AT5G40510, PUP19, AT5G25630, AGP26, AT4G09880, CYP96A5, AT3G02790, FBH3, KCS4, AT1G52720, AT1G48750, MUB4, CMPG1, RCD1, AT3G54190, AT2G17043,
AT5G21900, PLDBETA1, CARA, AT1G13310, CRK3, AT1G28750, AT5G37070, AT3G17225, AT5G54240, AT1G53163, AT1G49030, AT4G25660, AT3G10760, SK1, EM1, SZF1, AT5G39630, AT3G62988, GL2, AT3G61840, AT4G12500, AT4G14350, AT1G50580, AT3G07510, AT4G12090,
AT4G33565, CAM9, AT3G02010, XDH1, AT2G46915, RALFL18, AT3G07200, AT1G14960, VAP27-1, AT4G17700, SAG24, AT5G42440, AT3G57960, TPR10, AT1G70420, AT2G29220, AT5G38210, AT4G18460, AT2G34000, AT3G48440, AT5G53710, AT3G13662, NIP4;1, EIF4B1, MIZ1,
EMB3127, AT2G40260, AT1G65920, AT1G45229, MYB12, AT5G15570, MLP328, AT5G59700, AT5G06540, AT4G32960, AT1G11540, AT4G01245, AT5G41800, AT5G40100, AT1G27180, AT3G50550, AT1G10900, AT4G10480, AT3G60790, AT1G17600, AT3G14140, AT3G45660, PLL5, AT3G61700, AT5G06580,
AT1G53370, AT1G28840, MLH1, BHLH32, AT3G56430, AT5G11880, CYP705A33, AT3G02100, NARA5, WNK8, AT5G67350, AT4G03020, WRKY15, AT5G07770, GRF6, MSRB2, AT1G30757, AT1G17610, AT2G04925, AT1G14390, CYP706A7, AT5G55560, AT3G17500, AT3G62120, AT5G46260,
AT1G20380, AT3G53170, ENGase85A, AT5G51180, SYP111, AT3G12900, AGL28, DUR3, GLP10, AT4G09110, AT2G39540, MES14, AT3G21100, PANK2, AT1G02260, MIR395c, AT1G33760, AT1G28920, AT3G55430, AT3G53820, AT2G17723, AT3G58960, AT1G69570, KAC1, AT3G24450,
AT4G33560, AT2G34120, AGO5, LSMT-L, FBH1, AT5G05365, AT3G15357, AT4G40070, ARFA1E, AT1G26250, AT2G26970, AT4G34800, AT5G14860, MYB10, RAV2, AT4G27640, UMAMIT37, SAC8, AT5G61470, AT5G20200, AT1G48330, AT1G07485, UTr7, scpl28, AGL81,
AT5G40680, AT1G02405, AT2G31990, AT1G06620, CRK23, CYP705A2, ILR2, Tudor1, AT4G24320, AT1G33590, HXK3, AT1G79870, AT5G39350, AT3G01085, AT3G47550, AT5G10695, AT5G20550, AT1G60110, AT1G61353, LigB, MKK4, TPR15, AGL95, ANX1, AT5G47250,
AT5G06125, AT5G60470, CSN5A, PSD2, HSP101, NF-YC7, GSTU5, AT4G01380, AT1G28720, AT2G04046, LQY1, AT3G17150, AT2G07190, AT4G11950, MO1, AT1G28890, AT3G02320, AGP3, AT2G29070, SRT1, AT3G54925, AT3G58193, RSW10, AT1G71070, AT1G05930,
PSKR1, AT5G45540, CNGC3, PEN3, SWEET2, CSN6B, AT2G46620, AT1G28880, ZIP5, AT1G02410, GFAT, AT3G20530, ALPHA DOX2, AT3G48570, AT1G06640, AT5G17680, AT5G66675, PPC1, ABCG41, AT4G25320, AT2G21850, CYP72C1, LUT2, AT5G03020, AT5G24240,
SS1, AT2G18770, IDD12, MEE16, AT1G60380, AT5G35732, AT3G19120, AT4G39280, LOG5, AT4G19220, AT3G48640, AT4G10220, AT1G80450, AT3G59470, SAG21, PHS1, AT1G52900, AT4G22285, AMSH1, ZAT11, AT2G31335, AT5G41675, E2F1, AT3G15534, AT3G22030,
AT4G02250, AT5G12300, AT2G23450, AT1G09645, AT3G18560, VAMP725, AT2G27320, AT4G05250, AT3G51057, AT4G13130, LEA, AT3G20360, AT4G22280, AT5G35740, AT1G14180, PUB17, GLP6, AT2G33850, AT4G25315, BAM5, ICK3, CIPK13, AT1G73875, AT5G11970, AT4G33080,
AT4G39235, LIP1, SCPL27, AT1G13750, APO2, UCL1, AT2G34350, BOB1, STP1, AT2G23910, RABA1e, AT4G24840, AT1G07728, PSK1, AT1G06590, AT2G38304, AT4G11410, emb2410, AT3G21620, AT3G57360, AT1G11160, AT4G31460, AT3G51440, AT2G19010, VSR5,
ATL9, AT1G32700, AT3G61763, AT3G06950, AT1G20770, NAC001, AT1G72900, AT3G50845, AT3G18950, AT2G04070, AT2G44400, YSL4, SPPL4, CYP706A1, AT3G09510, AT4G38545, SUB1, NDT1, AT5G13970, HB24, LRX1, AT2G44360, BAK1, MIR166e, NAC004,
AT5G02370, AT4G20830, AT3G01920, RLP24, AT2G23200, AT4G08990, TRM10, AT2G31018, ACT12, AT1G30700, GLB1, EXO70H1, RPS6, AT1G48200, AT4G23860, RAD51, AT3G30456, AT4G35380, AT1G55152, UTR1, AT2G47630, SKIP16, AT1G52857, AT1G14688, AT5G14030,
AT1G72240, AT4G01883, NAC070, AT5G52800, AT5G27490, GCL2, AT5G27010, AT3G57480, APC8, AT4G16330, AT4G35987, PIP5K3, ENGase85B, TPR1, AT2G23270, XGD1, TBL21, AT5G06560, LCR21, AT4G34170, AT1G61270, UBP11, AT1G58400, ABCG42, EP1,
RAB8C, AT1G28830, AT1G72880, AT5G52430, AT4G35360, AT5G54780, KCS7, DHAR3, OTP80, AT3G60700, AT5G06400, AT1G58050, GSR2, RSH3, RTFL11, AT5G26290, AT1G59960, AT2G32090, HRS1, CRK15, AT3G22850, sks12, CHX26, AT1G51330, IRX14-L,
AT1G29600, AT5G14470, AT1G59865, WRKY50, STY8, I-2, AT1G26720, AT2G30700, AT5G45580, AT1G55440, SPI, ELF4, RHA1, AT1G56415, AT3G13175, AT1G31270, AT5G37980, AT4G01180, AT1G53120, AT4G23900, AT5G40348, AT3G58600, AT3G59052, GONST4, AT4G14280,
LECRKA4.3, AT5G22540, AT3G50337, RLP4, COS1, AGP4, GCS1, AT2G21520, AGL92, AT3G57460, AT5G13360, AT1G22330, AT3G11680, AT1G67930, LOL2, AT1G27350, AT1G74280, PAT1, AT1G28250, SAG20, AT4G31650, AT5G14995, AT2G30300, AT5G35510, AT4G37100,
AT4G03298, LEA14, AT3G48180, AT3G24518, AT1G28860, AT1G20310, AT2G32350, PAP7, YLS7, AT3G54120, NodGS, AT4G27120, AT4G31000, AT2G32340, ATAF1, AT3G58940, GAMT2, CWINV2, AT4G08555, AT5G46780, AT3G01202, AT4G31200, TH8, AT5G35526, AT3G10195,
IAA30, DMT2, AT2G13665, AT2G04500, AT2G33930, UGT73B3, HR1, AT5G53110, ERD1, AT5G19970, AT1G24200, AT3G11690, AT5G39581, RPL4, CCB4, AT4G32060, AT1G13680, AT1G60670, SP1L4, AT4G22650, AT5G16800, AT3G51075, AT1G51805, AT2G18910, VCL1,
AT3G26934, IAA28, AT1G51645, AT1G68140, AT4G16400, AT4G11610, AT2G34330, AT5G02060, AT4G19380, AT5G55150, AT1G04500, AT5G15000, RAPTOR2, KTI1, ZFP6, AT4G28930, AT3G60520, MYB41, AT3G13800, MIOX5, AT4G11440, AT5G10400, AT5G61660, AT3G53220, AT2G39640,
AT3G13226, MYB1, AT1G18485, ORP4A, AT4G08485, hemb2, PERK9, AT3G45525, AT5G58740, PP2-A12, AT4G16045, AT1G52710, PUP12, AT5G28295, AT4G25020, RKF1, AT1G34750, AT5G25870, AT2G39420, AT4G27740, GH9B17, AT1G69030, AT5G04480, AT1G73920, AT3G19430,
AT4G32630, AT4G32460, VSP1, AT1G66530, HAT9, AT1G04470, CYP705A5, AT1G47280, AT5G07230, PUP7, ACLA-3, AT1G56300, AT3G61800, AT1G68420, ACS5, AT3G22040, SAE1A, AT1G06610, RLP1, AT1G17450, AT5G58340, AT5G22680, AT5G52815, AT3G52070, PRMT4A,
AT4G19645, NUDT9, AT1G15810, AT3G20610, UGT84A1, HAC4, AT1G11920, SDR5, AT3G46370, AT3G28630, SHI, AT3G27610, AT1G76450, AT3G62220, AT5G18245, AT4G40020, TLP10, AT5G08460, AT4G18000, AT2G30984, AT5G48500, GLIP4, SIGA, AT2G42060, AT2G17600,
AT3G15430, ATCS, AT5G24610, TTL4, AT1G26100, GK-1, AAP6, AT5G19221, AT4G18465, AT3G13335, HDG1, AT4G23895, AT2G24693, AT5G24220, AT1G69550, AT5G24040, YSL3, REM22, AT4G19970, AT5G42905, BIK1, AT3G01720, AT5G09890, CYCT1;3, AT1G08210,
HA1, AT3G27150, AT5G54150, AT1G68470, AT5G18661, AT1G58060, AT2G20760, AT1G18290, AKRP, ELI3-1, LCR43, AT3G11850, AT1G16670, AT5G54062, AT2G31810, AT1G43770, PPX2, AT3G59310, AT4G31960, INT3, AT1G50280, AT5G04760, AT5G41280, AT2G44920, AT5G13720,
AT3G45530, AT1G63820, TYRDC, RABG3d, AT1G34470, AT1G12938, BBX15, KCS17, AT4G11930, LUL3, AT3G18450, AT5G39000, RAD50, PLA2-ALPHA, PR4, AT2G39630, AT3G52500, WRKY19, AT3G06210, AT4G16141, FH4, AT4G16563, YUC9, SCRL12, NAC015,
AT4G24090, AtIPCS2, RABA6a, AT5G57700, APY1, AT4G02410, BSL1, MSL4, AT1G49790, AT1G33475, AT4G26710, PDE149, EDA39, AT5G26180, AT4G30490, SEF, AT5G62420, AT5G11910, AT3G18362, AT1G71866, AT1G28800, PC-MYB1, AT1G10585, AT2G33435, AT5G64590,
BRK1, AT5G47390, AT1G66830, EMB2766, APRL5, AT3G01820, AT1G36980, UGT84A2, AT5G58750, AT4G03440, AT2G18980, HAE, AT1G29180, iPGAM2, TTL3, GH9B5, ABCG16, AT1G32375, FMO GS-OX1, AT3G22410, AT1G17640, AT5G20045, GAPC1, AT5G13980, AT1G68410,
CYP705A6, EXL7, ABCA6, AT4G34380, AT1G18720, AT5G22545, PERK3, AT3G21340, AT4G28650, CLE43, AT3G56390, AT2G32580, AT1G61370, AT3G14030, BZIP24, AT5G63490, AT3G62330, AT1G05675, AT4G18110, AT2G34910, SCE1, AT3G27420, RPB5E, AT5G61260, AT2G14692,
AT5G52580, AT1G10040, AT1G28910, AT3G43550, AT5G66490, IPK1, SGP2, AT1G05950, AT3G62080, LYM2, AT5G65533, AT1G77122, CYP705A1, AT3G01190, AT1G54240, RPS5B, AT2G27390, AT1G64890, AT3G19970, AT5G03010, AT1G65690, AT3G06665, AT1G35330, EDL3, AT5G46960,
AT2G47820, AT4G27657, JAL34, AT1G70250, AT2G33585, AT1G74640, ACX1, AT5G47300, FTSH1, AT4G34880, AT1G02360, DGK2, AT4G18501, AT3G50620, AT4G18950, AT3G21338, AT5G66860, AT4G28420, AT2G36180, AT2G24960, AT1G72580, ILL3, AT3G09930, AT5G43401, AT2G39170,
AT2G43150, AT4G08691, AT5G11140, PIRL6, SAP10, TBL32, RPS15, PA200, AT5G38340, LOX3, SDH2-3, AT1G78180, AT1G28510, AT1G45242, CAMS1, AT1G06030, AT3G12502, EMB3123, AT5G67490, XTH12, IRX1, AT3G46850, AT3G52670, AT4G10603, AT2G04860,
AT1G06120, AT5G08450, AT4G03460, AT1G09260, ATBFRUCT1, LBD32, AT1G61575, AT4G18900, AT4G13180, AT1G72110, BSK6, SYP131, AT3G49410, AT2G14835, AT5G52890, AT3G63360, AT3G15130, AT5G18230, AT5G42330, CRR22, AT1G65900, KCO3, AT3G59780, AT3G46280, AT5G43180,
TBL35, AT1G72950, AT5G02815, ENT1, AT1G08592, AT4G23970, AT5G41100, AT5G57747, AT3G13525, AT2G18010, ChiC, CLV1, AT5G22070, ALAAT2, ATAUX2-11, ckl4, NF-YC8, CYP76C4, MYB80, AT1G09370, CLE13, GSTU8, HVA22F, AT1G79030, AT2G33780,
AT1G56540, CAD1, MOB1-like, AT2G41950, ALF5, CDEF1, EMB1290, PUX2, AT3G59430, emb1027, AT3G24068, AT3G59020, AT2G34930, AT2G21160, TET8, AT5G66670, AT5G15880, AT5G59680, AT3G55720, AT3G51330, AT5G44720, WRKY72, AT1G45238, AT3G55410, HO3,
IGMT2, AT1G21550, HAP6, AT1G22810, AT1G52780, AT5G13400, ARI15, ABCC5, ACA.l, AT2G29995, AT1G03650, SUVR1, AT4G24970, LPA1, AGL97, AT5G07790, AT2G37800, AT1G76660, AT1G05020, AT5G14510, AT5G62300, AT3G12950, AT1G55750, AAE5, LACS7,
AT1G64295, RABH1e, RPM1, AT1G30630, ATHM2, AT4G20100, AT1G30990, AT1G04490, OFP16, AT4G18940, AGC2-1, AT3G63050, GSTU22, FEZ, MS2, MEE39, BGLU5, REM1, YLS9, OFP17, ECA2, MIR399f, CHX27, BTF3, AT2G28570,
AT4G15053, PROT2, PLC1, AT3G13030, TET13, ATM1, AT3G49200, AT3G07590, ATG18D, AT2G41600, CCoAOMT1, LCR22, SLP2, TO1, SCRL3, AT3G54750, AT1G66080, PDX2, hda17, AT5G51270, CYP86C3, AT5G07970, AT4G00165, AT4G33540, ATOBGM,
STOP1, AT2G14510, AT4G26480, AT3G22530, AT5G50000, AT5G36980, COPT6, AT1G74448, AT1G20640, AT-HF, AT4G21580, AT5G18630, AT1G09740, AT3G19010, PLL2, AT1G12030, PHT4;3, MPK9, AT4G27745, AT3G57630, PGDH, AT2G44710, NUDT6, AT3G52710, CYP705A28,
AT3G16712, AT4G27850, AT4G05310, AT1G49900, AT2G10014, AT2G22650, DOF4.4, AT3G20160, AT5G25820, AT4G27700, AT1G76070, MYB108, AT5G43520, PUB23, SETH5, AT4G22305, AT3G30345, AT5G44920, AT1G19430, AT3G22057, AT1G01660, AT4G34750, AT1G14450, PIRL1, PUB12,
AT1G76120, AT3G07600, AT5G43570, GNA1, SUMO3, AT5G16070, AT3G16300, AT4G07820, AT5G47980, AT4G10465, AT5G22270, AT5G62260, MIR169d, PEPR1, AT5G24879, TBL10, AT3G45710, AT2G22795, PLL4, AT1G48400, SERK5, HSP17.6A, RAD9, AT1G23590, AT4G16190,
AT4G11170, OLI2, LCR29, LACS4, UGT84A4, PI4K GAMMA 4, AT5G53720, AT5G11090, AT1G42430, AT1G33612, RHF1A, PRS3, AT2G17036, KUP9, CYCB2;4, IPP2, AT1G78200, AT2G18140, AT5G59330, AT3G54070, LECRKA4.2, ADS2, MLP34, CYP71B2, AT3G04360,
AT2G32295, STRS1, SNAP33, AT1G07050, AT4G12617, OASB, TRM18, AT2G15830, HEME1, NUDT22, LYK4, SDG21, AT4G24290, ALG10, AT5G07330, AT5G06330, FLU, AT2G44430, AT1G59970, CYCB2;2, AT1G30540, AT1G48580, AT4G17998, AT5G53080, AT1G33880,
MIR166b, AT1G49032, SNRK2.7, MIR173, AT3G55646, MIR870, AT1G43910, AT1G11930, AT2G02515, AT5G28040, AT3G63320, AT4G24070, AT5G48020, ATECP31, AT4G15975, CRK38, AT2G19710, EDA8, AT1G80510, AT3G46990, AT1G05085, AT5G57040, AT5G18370, LLG3, AT3G50130,
AT5G24320, MVD1, CYP71B23, AT4G36500, ROC2, AT2G32030, AT1G55928, AT3G51360, AT4G08460, MPK2, AT3G58196, CHX16, AT2G33140, AT1G17910, AT5G01350, AT2G23700, PAP25, AT5G63500, TUB1, MKS1, TGA6, bZIP, AT2G36210, WRKY22, AT5G40855,
CNGC14, AT3G15200, AT2G18590, MYB16, AT3G01850, AT1G19485, AT4G25170, AT3G23300, CKX4, AT4G27510, ATCHX8, AT3G17410, AT3G45080, AT2G45406, SPL1, AT5G53990, CIPK21, AT1G06330, TCP4, AT3G57620, CYP76C7, AT1G69900, SPHK2, AT4G14905, AT3G12977,
AT4G29260, AT4G26375, AT4G18670, GPAT1, AT3G44060, AT5G45490, AT1G62320, AT4G08380, AT4G36945, AT4G22760, PI4K GAMMA 1, AT4G08450, AT5G39090, CHI, NLA, TBL28, D-CDES, ALPHA-VPE, ROPGEF4, AT1G68940, ACLA-1, AT5G63195, MOT1, AT1G60970, ATHAL3B,
RGLG2, AT2G13623, AT3G02500, CB5-E, AT1G33230, AT5G11027, AT2G38255, AT5G07940, AT4G33590, AT5G60720, AT2G38646, DWA2, AT4G32800, IDL3, AT5G59490, AT1G45244, AT5G06370, YSL8, AT3G33187, NUDT5, AT1G14990, SERPIN1, AT4G27190, TOP1BETA, AT5G14850,
CRR2, AT3G58950, MC2, CKL13, PAP6, AT4G11860, NRT2.4, AT1G61100, emb2731, WTF1, AT5G51260, RAB7A, AT1G12451, AT2G36690, ABCB24, Cand6, ARC3, AT3G55677, AT1G29980, AT2G28120, AT3G05725, AT1G53330, AT4G18425, AT5G58610, AT3G29010,
AT3G23320, EC1.4, AT2G39430, AT1G12620, AT2G20835, AT4G34280, MEE62, AT1G76370, AT2G18690, NAC020, AT5G25930, AT5G56452, ENP, AT3G12100, HMG1, mtHsc70-1, ECR1, AT1G18850, AT3G28193, AT1G33840, HSF A4A, AT3G59570, AT4G32765, AT1G31090, CDS1,
AT1G77765, SNRK2.5, AT3G28450, AT5G64190, AT5G22780, AT5G17165, PYRB, AT1G60010, AT1G42980, AT1G01670, BPM5, AT3G12150, AT5G24070, AT5G60320, IGMT1, AT5G51400, AT5G44080, RPF2, AT1G36622, AT4G36960, LCR82, IGMT3, TEM1, CNBT1, CRK6,
AT2G30710, AT4G26830, AT5G51520, HXK2, AT3G17780, AT4G10930, LHT7, AT5G03320, AT3G59300, MIR778, AT3G20380, HRGP1, AT4G33620, AT2G36695, CYP79A3P, AGL66, AT1G04540, VRN5, GPAT9, AT1G51790, AT2G13900, AT5G05113, AT3G03280, CPI1, DFO,
AT1G73970, AT5G60260, AT5G36925, FLOT1, NPR4, AT2G46494, AT5G63168, AT5G59790, AT2G36632, AT1G68650, AT2G23530, A/N-InvD, AT1G72080, AT3G07580, AT1G19380, PGP10, AT2G29920, AT4G14320, GLOX1, AT5G62460, TFL1, IMB1, AT1G11050, AT5G47229, TRFL10,
ELF4-L4, AT5G32450, AT3G46760, MYB31, ATP3, AT1G67150, AUG1, AT3G21781, PAP14, AT-HSFB2B, AT2G20453, AT1G62840, AT2G36885, AT4G10895, AT3G52610, AT5G48940, AT4G07965, AT2G33920, AT3G22270, FH19, AT2G18162, AT1G64385, AT5G43100, AT4G24780, AT1G76380,
ROPGEF5, AT4G25740, AT2G41810, RABH1d, AT1G23170, AT1G61470, MAPKKK14, GolS4, AT1G26470, AT3G45390, AT5G11620, GLU1, AT3G16940, BFT, AT1G47370, ENDO2, PG1, NUDX1, AT3G29431, AT1G28850, AT4G38690, AT4G09130, HEMA2, AT2G46535, AT3G61560,
ATR1, AT1G14200, AT4G33420, LCV2, SCRL19, MIPS3, AT5G06970, XBAT34, AT5G49555, SCN1, AT3G47150, AT1G50690, CYP71, AT5G29054, AT1G11925, AT1G30020, AT1G04420, AT1G68080, UXS4, AT5G50890, AT5G07040, AT5G67410, CaS, TDR1, AT5G45480,
AT3G21960, AT2G17525, AT1G28760, AT1G23330, AT2G46000, NAC101, AT3G10310, AT1G02030, AT1G13010, CCR4, AT4G11655, FRS4, CCR2, AT3G45690, AT4G38350, AT4G20770, DXPS1, AGL44, AT3G48410, CES101, AT5G64830, NF-YB12, AT1G49450, ERD5, DRD1,
2A6, AT5G05230, AT3G46600, FKF1, AT5G58330, AT1G47497, AT1G75900, AT3G19615, AT5G05965, RHL2, TPS7, AT5G48770, AT3G46690, CPK32, AT5G15260, SARA1A, CB5-A, GRP-3, AT5G60615, AT4G01650, RALFL27, MIR169e, AT5G67630, AT5G06660, AT1G20875,
CRK29, AT5G07650, AT5G25860, AT5G05710, ATGLR1.2, AT3G17140, IAR4, AT4G03290, SULTR1;1, CRK11, AT4G25580, CLT1, AT4G39670, AT2G24170, PIP5K9, VPS26A, AT1G63750, AT3G27950, AT4G16800, AT4G13690, PDIL1-6, AT3G27400, HEMG2, AT2G43220, WAKL6,
AT1G27820, AT5G16810, AT2G44200, AT5G56390, AT1G07175, GA2OX6, AT4G33290, AT5G25920, AT1G68872, AT2G24670, RALFL22, AT2G20805, AT1G21060, AT1G04360, AT2G25735, AT4G16050, AT5G43230, AT3G16552, AT1G33830, AT4G09090, AT5G02050, AT1G34095, AT5G01440, GLR3.3, AT5G38440,
AT4G03370, AT5G45440, AT2G47010, AT1G05894, RPT6A, GGT1, PAB2, LCR9, AT2G45730, AT1G78560, SMT1, AT2G33970, AT1G26773, AAE18, PTAC15, HMA5, LOG1, AT1G55980, AT2G35830, AT4G21720, CZF1, AT1G15710, AT5G02680, emb1381, AT2G20320,
GPAT6, AT1G24230, AT2G21040, SPX4, AT5G38610, AT4G32924, WNK2, SETH2, AT2G06025, AT2G01400, AVA-P4, AT4G23440, WOL, GSA1, AT4G35540, PP2-A5, AT4G26340, AT2G41640, AT2G15670, AT2G44198, AT4G39820, PP2-A4, AT4G34330, AT4G01890, ERS,
AT5G13440, AT5G55600, AT5G64395, AT5G65925, PAO3, AGO4, AT5G38270, AT5G36930, AT4G18815, AT3G15240, AT4G18255, MAF5, SS3, TAG1, AT2G37440, VAMP711, AT4G30640, AT3G62280, UGT75B1, AT5G41740, AT1G35461, AT4G15545, AT1G33910, AT4G14810, AT3G20260,
AT5G20660, AT1G61420, ISPD, PLP5, AT2G39530, AT2G43780, AT4G27390, AT4G11900, AT4G37030, LCR59, AT1G16360, AT2G43760, AT5G55100, AT4G32970, AT2G31730, AT2G20110, AUD1, GR-RBP5, AT1G11620, AT1G23110, AT1G17230, AT4G33060, AT1G72100, AT3G62200, AT5G55131,
EXO70D1, AT5G11080, AT5G44550, CSLD5, WRKY58, AT3G23685, AT1G13550, AT5G66910, AT2G24735, WRKY31, AT5G40860, AT2G39400, AT3G20850, MLP-300B, AT2G15327, AT2G46810, AT4G31930, AT1G13000, AT5G10660, AT3G62160, AT2G32760, AT2G31800, CES, AT2G16595, AT5G53486,
GAUT6, AT4G22470, AT3G01830, WRKY53, ERCC1, AT5G16940, AT4G22980, RKD4, AT5G66070, AT5G63180, AZG1, GUT2, CYCD4;1, AT4G16180, WRKY33, AT4G16530, AT3G42180, AT3G11825, CKX2, AT3G19800, HSP70T-2, AT1G11470, AT1G51370, ZIP11, AT1G11490,
LOV1, AT3G43670, AT3G01323, GSTF7, bZIP2, AT1G78500, AT4G16630, AT2G30730, emb2170, AT5G11000, AT1G22570, AT5G52840, BSK7, AT1G72860, AT5G62930, AT2G36580, AT5G19210, RDUF1, ROL5, AGL48, HBP1, CCR1, AT5G12420, AT4G23510, AT2G30660,
AT3G14160, AT2G28755, AT4G13550, HLL, AT2G02060, ENODL6, AT5G08310, AT3G23040, GRP14, AT5G13950, PAKRP1, AT5G51800, AT2G42360, AT3G22020, AT3G55080, RAP2.7, AT1G22403, AT3G05390, AT5G48660, AT3G57760, AT1G28900, AT3G50810, AT1G33710, AT2G34810, AT5G59990,
AT3G20760, AT4G38520, GH9B6, AT5G44585, AT3G02290, AT3G07300, AT3G20820, AT5G57510, LBD5, AT1G09040, ATE1, AT5G57750, LBD26, SWI3C, AT1G72640, AT5G48290, AT1G51850, AT3G27520, AT4G09770, AT1G01100, AT3G23175, AT5G55056, AT4G31210, MLO12, GTR1,
SAUL1, AT2G30740, AT5G58660, MIR169k, BPS3, AT4G14385, SUMO1, AT5G63830, PER64, AT1G14455, EDA36, AT3G53600, AT5G15940, AT3G30390, AT1G24210, AT1G09160, AT3G13437, VTC5, AT1G28990, NCLPP7, AT4G12360, SAR3, AT3G10415, AT1G72060, APT1,
GEA6, CYP705A25, AT2G03821, AT3G05165, AT1G74370, AT4G17910, AT3G45420, AT4G12850, UBC25, AT2G15780, AT1G77810, AT4G11680, AT1G49000, AT5G62060, PSAK, WRKY51, AT1G75870, ROPGEF12, AT5G15870, TRX-M4, LECRKA4.1, P4H2, AT5G67340, AT3G60370, AT1G34050,
AT1G11320, AT5G27238, AT3G60780, AT4G17590, AT3G10880, AT1G15400, AT5G60760, AT1G67540, AT2G42780, AT5G49680, ABCC11, IQD31, AT1G76220, AT1G63850, ATCSA-1, AT4G31985, LPAT4, WRKY27, AT1G51610, AT5G43030, AT5G05310, OCT2, AT1G32020, AT1G12150, AT3G11640,
PYK10, AT3G09480, AT4G38030, AT4G10613, RTFL22, AT5G28320, MIR169f, MYB4, AT1G77620, AT4G29530, AT2G42900, RLP46, AT3G19370, FC1, AT4G14615, IPK2a, AT2G30220, PRR2, TPPC, ASL1, AT3G59110, PAP9, MIR407, PEN2, RGF7,
AT3G18580, AT1G48970, AT3G53235, HSI2, OEP7, AT5G11220, PBL1, AT1G27921, AT4G34270, FUT4, APTX, AT3G22250, AT1G06260, LCR20, AT4G00350, AT5G07135, AT4G27654, MSI1, AT1G49310, PP2-B1, GLTP2, DWF4, AT2G37310, PnsB4, QSOX1,
sks15, AT5G20860, AT4G32360, AT1G23720, AT3G13310, AT4G01780, AT2G42980, EDA24, AT5G50840, CRK32, TBL30, AT1G61890, AT5G52850, NADP-ME4, AT2G22580, JAZ1, PP2-A7, AT3G57062, CYP71B7, CYT1, PRT6, AT5G61345, AT5G64710, AT5G07150, OBE1,
SCL1, AT5G48830, BETA-OHASE 2, AT4G31875, SYP73, AT4G32390, AT2G32520, AT5G61560, AT2G43600, KUP7, BAM7, FUS3, AT5G57500, INT4, AT1G06135, SAE2, PUM8, CHX12, AT2G30940, AT1G15640, WRKY11, AT5G41540, ABCG37, AT3G63240, AT2G12900,
AT3G55780, AT5G64400, AT1G27890, AT3G49370, AT1G29670, AT5G16170, IKU2, AT1G24320, AT4G18810, EMB3137, ABCB5, MTM2, GLR2.1, AT5G27020, AT3G27090, AT1G31390, UGT76B1, AT1G14710, AT1G45170, AT1G14260, AT1G69350, AT3G48209, RPS2, BXL3, AT4G25390,
AT1G12990, AT1G14970, SEP1, FRD3, AT1G74990, AT2G10340, LpxD1, AT4G16195, HAOX2, AT4G12270, CYP86A2, AT2G40020, LCR36, AT2G34315, AT1G15350, AT5G10504, AT3G57310, AT5G21090, AT5G48680, BETAG4, AT5G59410, AT3G61545, SDR3, B70, AT4G15050,
AT4G17280, AT1G23140, AT2G30840, CYCD3;3, AT1G63420, AT2G41945, AT1G29160, GSTT3, AT5G59170, S6K2, AT1G48080, AT5G04730, ABCB11, AT2G39415, AT5G53940, TRA2, AT2G04090, AT4G20190, AT1G60830, AT3G06142, AT5G47860, AT2G35208, AT4G18840, BSK2, HCF153,
BRIZ1, AT4G12600, AT1G03210, AT4G35270, AT4G13190, AT2G31370, AT1G21280, RBP1, TEJ, SYP121, RHS19, AT1G53610, AT1G17010, AT2G41990, AT1G70949, AT2G21550, IAA2, AT5G62660, AT3G13061, ABC1, AT4G13968, AT3G06890, AT4G10720, HSL1, AT4G11845,
MPK17, AT4G08960, AT2G36600, AT1G15090, DHAR1, AT1G64380, ASG5, AT1G10417, AT5G66790, AT5G45840, AT2G39960, AT3G21470, ARA12, AT3G06780, B73, AT1G67430, AT5G44400, AT5G42950, AT1G71530, GLB3, WR3, AT2G28970, AT3G09580, AT4G09360, AT4G13790,
AT5G38900, LARP1c, LRL2, AT5G65540, AT4G37920, AT1G02420, AT2G29250, PEX11D, MUR4, AT1G63580, AT5G16700, AT2G43590, AT1G14550, AT1G07200, DEG10, SmD3, MIR773a, TAS3, AT5G49760, AT2G39980, AT5G54170, RTL2, AT1G64330, NS1, ML3,
EXPA4, AT1G04780, HXK1, SRF3, AT4G03945, AT2G14080, RABA6b, MUB6, AKR4C10, AT3G57020, LUL4, RPL24A, GATA6, AT2G12170, RFO1, GMD1, AT2G35380, AT3G61550, AT1G49800, AT1G03740, GRXC2, AT1G34150, RTFL8, AT1G15670, AT5G14260,
AT2G01410, ACS, AT1G74680, AT2G30560, PnsL4, AT3G42970, PFK5, SVL2, AT3G59240, CYP71B12, AT4G28340, AT3G28925, HO4, AT1G74490, AT3G08620, AT1G22200, AT1G23840, AT5G44306, AT5G20090, CCOAMT, TGA3, AT5G11250, AT5G10690, AT3G46190, CalS7,
AT3G01880, HB25, AT1G53710, MIR860, PRP40A, MYB107, GSTU10, NAC062, AT3G13500, AT3G01230, AT2G18940, AT1G07310, PP2CG1, AT5G05330, AT1G26771, AT2G33960, MES13, AT3G03000, AT3G55605, AGL33, ARI16, AT5G54700, AT1G75710, PAB1, LOG3,
HA7, ASA1, CYP705A20, TCP20, AT1G10745, CXE13, AT5G44090, LSM3A, AT1G67620, AT3G62850, TRX2, CYP705A12, NEK4, AT5G25270, PDE337, Tic32-IVa, XSP1, AT1G50920, AT1G34570, BPS1, QUA1, AT2G16530, AT3G61200, AT5G65166, AT5G62130,
AT3G11385, AT5G59500, AT2G35250, AT3G47090, EXPA13, AT4G15070, AT5G43960, LCR38, AT2G19210, EMB3144, AT3G47050, ProT3, AT5G46650, AT5G61370, AT5G60400, DDI1, AT5G02670, CHX9, AT1G06840, AT1G58055, AT1G72870, PP2-B5, AT2G37240, AT5G10890, AT1G52860

Regulon: WRKY22 binding targets
Family: WRKY
Product: WRKY family transcription factor
GEO sample: GSM1925693
